Organism: Homo sapiens
Source: MSigDB 2026.2.Hs, Reactome pathways

Members (51):
RPS27A, UBC, PSMA4, PSMD13, PSMA5, PSMB3, PSMA3, PSMD2, NEK11, PSMA1, PSMD7, PSMA2, MAPK11, PSMB7, PSMA6, PSMD6, PSMD3, PSMC1, ADRM1, CSNK1E, CSNK1A1, PSMB2, BTRC, PSMD8, PSMC4,
PLK3, GSK3B, CDC25A, PSMB1, PSMC2, PSMC6, RBX1, UBB, CHEK1, SEM1, PSMC5, PSMD1, PSMB4, PSMA7, MAPK14, PSMD12, PSMD14, PSMB5, FBXW11, CHEK2, PSMD11, PSMC3, SKP1, CUL1, PSMB6,
UBA52

Gene list: REACTOME_UBIQUITIN_MEDIATED_DEGRADATION_OF_PHOSPHORYLATED_CDC25A
Ubiquitin-Mediated Degradation of Phosphorylated Cdc25A
Exact source: R-HSA-69601
